Organism: Gallus gallus
Source: Gene Ontology annotations
Aspect: molecular function
Evidence codes: IBA biological aspect of ancestor; IEA electronic annotation; ISS sequence or structural similarity

Genes annotated directly (5):
- JMJD6: enables, IEA
- RIOX1 (ribosomal oxygenase 1): enables, IEA; ISS
- KDM1A: enables, IEA
- RSBN1L (round spermatid basic protein 1 like): enables, IBA
- JMJD1C (jumonji domain containing 1C): enables, IEA

Further genes annotated to more specific terms (18):
RSBN1, PHF2, KDM8, KDM2B, KDM7A, KDM5A, KDM3B, KDM4C, KDM6A, KDM4B, KDM4A, KDM3A, RAD23A, KDM2A, KDM1B, KDM5B, MINA, RAD23B

GO term: protein demethylase activity
Catalysis of the removal of a methyl group from a protein.
Identifier: GO:0140457
Parent terms: is a demethylase activity; is a catalytic activity, acting on a protein
Child terms with annotated genes: histone demethylase activity (22)
